purine ribonucleotide transport
Bos taurus, Gene Ontology annotations

The directed movement of a purine ribonucleotide, any compound consisting of a purine ribonucleoside (a purine organic base attached to a ribose sugar) esterified with (ortho)phosphate, into, out of or within a cell.

Identifier: GO:0015868
Parent terms: is a purine nucleotide transport; is a carbohydrate derivative transport
Child terms with annotated genes: ADP transport (12); ATP transport (20); 3'-phosphoadenosine 5'-phosphosulfate transport (1); cAMP transport (1); cGMP transport (1); AMP transport (1); cyclic-GMP-AMP transmembrane import across plasma membrane (6); 5'-adenylyl sulfate transmembrane transport (1)
Aspect: biological process
Evidence codes: ISS sequence or structural similarity

Genes annotated directly (1):
- GJB1 (gap junction protein beta 1): involved in, ISS

Further genes annotated to more specific terms (29):
SHOC2, SLC25A6, ABCC6, GJA1, A0A3Q1ME66, LOC615258, SLC46A2, SLC25A25, SLC17A9, LRRC8E, LRRC8C, SLC19A1, SLC25A41, SLC25A4, ABCC5, SLC25A42, CALHM1, SLC35B3, SLC25A24, CALHM3, LRRC8B, SLC25A31, CALHM6, SLC25A5, CALHM5,
ANKH, CALHM2, LOC530689, CALHM4
